Transcription factor: ZNF879 (zinc finger protein 879)
Species: Homo sapiens
Database: ChEA3 tissue library, fibroblast
Content: genes co-expressed with the factor in samples of this tissue

Co-expressed genes (300):
RPL26P9, PTGES3P4, FAHD2P1, CYP24A1, TRAPPC2P2, RP11-132J14.3, CASP5, BMS1P13, ALG1L8P, SPATA46, PFN1P11, RP11-365D23.2, RP3-418A9.3, RFESDP1, AC004987.9, RP11-584P21.4, SFTPD, RP11-27I1.6, AC009474.1, RP11-576N17.4, RPL23AP50, CTD-2342I9.1, ERMAP, RP11-169K17.2, ZNF132,
RP11-326C3.16, ATP5MGP4, RP11-63K6.5, RP11-474C8.5, GOLGA6L16P, POTEM, OXGR1, RAB5CP1, RP11-498D10.8, RP11-269G24.7, RP11-85D18.1, HMGB3P9, RP5-905H7.10, RP11-122L4.2, LIG4, RP5-874C20.8, METTL24, ZFX, RUNX1T1, NDUFA9P1, RP11-317G22.2, RP11-165N19.2, RLIMP2, CLK2P1, MORN1,
RP11-2H8.4, TIMM9P1, RP11-70F11.2, TUBA8, LYPLA1P2, AC074121.4, ZNF266, CTB-52I2.3, MSANTD2, FAM8A6P, RP11-72B4.2, RP11-115C21.4, FERMT3, UBE2WP1, RP11-11C20.1, CCT6A3P, SLC5A1, ARB2A, NAP1L5, TAS2R20, RP11-1021N1.1, CTC-457E21.5, HNRNPA1P64, LARP1B, FTCDNL1,
POTEG, AC013403.13, RP11-548K12.1, CYCSP28, AC002486.2, ZNF614, ADPRM, NRBF2P1, NDUFB1P1, FECH, OOSP1P2, MIR1199, CTD-2377D24.2, CYCSP34, TAF1B, RP11-362F19.2, RP11-29H23.6, AC019097.7, RNF14, BICC1, AC020550.7, SLC38A4, NACAP5, SLC60A2, RP11-744H18.1,
CNGB3, AF001550.9, C8orf44-SGK3, HMGB3P2, FAHD2CP, TAF9, HMGN2P22, GTF3AP1, OR8S1, RP11-861E21.3, RP11-4M23.7, RPL34P21, CLEC4E, TMEM33, CACUL1, FDPSP6, AL365181.1, AC006011.4, RP11-19G24.1, DUXA, PARP4P1, RFESD, TMEM60, SLC17A7, PPIL1P1,
UFSP2, SEC13P1, RPL12P21, MOB1A, RP11-301G23.1, B3GNTL1P1, MCHR2, CTD-2026D20.3, RP11-5G18.2, FRAT1, RPL31P3, PEX3, ETNK1, RP11-140L24.3, PGPEP1L, RPL7P18, AC009961.5, RP3-449O17.1, EXOSC1, AP5M1, ZNF586, CTD-2014B16.2, KRT17P7, DCAF4L1, RP11-271K11.5,
TPTE2P3, LRRC37A13P, BCAP31P2, CRYM, NIPSNAP3A, PFN1P10, CHORDC2P, TMBIM4, PBOV1, RP11-445O16.2, SLC30A2, RP11-611O2.3, ACSM2A, TMEM14EP, SKP1, MTCO3P13, RP11-9D8.1, HSPE1P26, ZNF101P2, TBL1XR1, RNFT1P2, RPL15P21, FTLP1, COX4I1P2, LRRC37A6P,
WHAMMP3, SRPK2, NDUFAF4, CTD-2139B15.1, BMS1P15, RPL30P3, RP4-728D4.3, UBE2G1, ABCA1, SLC39A9, CH17-262O2.1, RNF7P1, OR2H2, FTLP5, HSPA1L, ATP5PB, KRABD1, PDE6D, AKTIP, KIAA0825, COMMD3-BMI1, RP11-277I20.2, RP11-344N17.9, RP11-435F17.3, ARL17B,
KRT17P5, SELENOT, RP11-136C24.3, METAP1D, CYP4V2, RP1-309K20.6, RP5-988G15.1, DCUN1D4, ARMC3, PPIAL4D, SEC22B, SS18L2, RP11-299L17.1, TEFM, CSNK1A1, ZNF438, VPS25, CTD-2576F9.1, DYDC2, PPIEL, SLC66A1LP, MYO15A, ZNF529, TIMM8AP1, PFKFB2,
RP11-529H22.1, DNAH7, CPSF4L, PSMD10, CAPN13, HNRNPCP6, SMIM15, RPS24P1, NUDT5, RP5-1056L3.3, RP11-400K9.1, SNCAIP, CHRNB3, MRPS10, RPL21P43, UBE2D4, RP11-290L7.5, PARK7, POGLUT1, OCLM, PAN3, SEPTIN4, ECHDC1, CYCSP25, AEBP2,
TIGAR, H3P38, C18ORF21, MIDEAS, LSM1, PSMG2, ANKRD36B, NKIRAS1, RP11-114H7.1, RP11-793H13.12, CYCSP26, PLD1, ASB4, LECT2, ANKRD13C-DT, SEPTIN7, DNAJC25, NRBF2, NDUFC1, COQ5, RPL7P31, DNAJC3, DCAF13, SLC25A35, RPS4XP19,
TMEM14A, UTP11, NOAZFP, HSPE1P27, RP3-391O22.3, RPSAP24, RP11-562A8.1, SNRPEP2, SDHD, SLC34A2, RP11-734C14.2, RFTN1P1, SRI, SETP4, RPL23AP25, EMC4, BICRAL, TMEM35B, FTL, TENT2, TRAPPC2B, TRMT10C, ADAMTS7P4, VPS29, NAA15
